Organism: Candidozyma auris
Source: Gene Ontology annotations
Aspect: molecular function
Evidence codes: IEA electronic annotation

Genes annotated directly (1):
- B9J08_003740: enables, IEA

GO term: 3' overhang single-stranded DNA endonuclease activity
Catalysis of the hydrolysis of ester linkages within 3' overhang single-stranded deoxyribonucleic acid by creating internal breaks.
Identifier: GO:1990599
Synonyms: 3' overhang single-stranded DNA endodeoxyribonuclease activity
Parent terms: is a single-stranded DNA endonuclease activity
